Organism: Drosophila melanogaster
Source: Alliance of Genome Resources disease annotations
Evidence codes: IEA electronic annotation

Associated genes (1):
- Pex7 (Peroxin 7): implicated, CEC (Mi{MIC}Pex7<MI14471>) PMID:30389805; CEA (Df(3L)BSC816|Mi{MIC}Pex7<MI14471>) PMID:30389805 | implicated via orthology, IEA based on PEX7 (Hsa)

Disease: peroxisome biogenesis disorder 9B
A peroxisomal biogenesis disorder that is characterized by the overlapping phenotypes of neonatal adrenoleukodystrophy and infantile Refsum disease and that has material basis in homozygous or compound heterozygous mutation in the PEX7 gene on chromosome 6q23.
Identifier: DOID:0081438
Synonyms: Adult Refsum Disease, 2; PBD9B; Peroxisome biogenesis disorder, complementation group 9; Peroxisome biogenesis disorder, PEX7-related, atypical
Parent terms: is a autosomal recessive disease; is a peroxisomal biogenesis disorder; is a Refsum disease
